Organism: Mus musculus (genes given as human orthologs)
Source: Harmonizome dataset MPO Gene-Phenotype Associations
Set type: phenotype
Association: gene-phenotype associations from phenotyping studies of knockout mice
Measurement: association by various assays depending on phenotype

Genes (107):
CAMK4, SEPTIN4, ODAD2, GNRHR, SLC26A8, ARL6, HERC4, TNP2, NPHP1, PLA2G3, OCA2, FOXJ1, TMF1, GMCL1, ADCY10, HOOK1, CRB3, TTLL1, FHL5, MKKS, SPAG6, TNP1, SPEF2, SPACA1, TEKT3,
CUL4A, RIMBP3, GOPC, MEIG1, OAZ3, LRP8, TTLL5, PRND, PICK1, PRSS21, DNAH5, AKAP4, NECTIN2, RABL2A, SELENOP, PPP1CC, AK7, GRID2, TAF7L, CBY1, SPINK2, NSUN7, KRT19, ODF1, DPCD,
CNBD2, MNS1, TEKT2, HYDIN, ENO4, VDAC3, SPAG16, KIF19, BBS4, NPC1, BBS1, AHR, CNOT7, SLIRP, ATAT1, AGFG1, CADM1, NME5, QKI, CSNK2A2, EGR4, DPY19L2, IDO1, GOLGA3, NUP210L,
PMS2, DYNLT2, FSHR, PIP5K1A, BBS2, SIRT1, TALDO1, ZPBP, SEPTIN12, SPMAP2, ULK4, FOXN1, RXRB, GPX4, ESR1, ADGRG2, CLIP1, UBE2B, FKBP4, ZFP42, ODF2, TEKT4, KATNB1, ROS1, ATP1A4,
CYP17A1, FOXI1, NEURL1, BRWD1, ING2, CDK16, TPGS1

Gene list: abnormal motile cilium morphology
any structural anomaly of a cilium which has a variable arrangement of axonemal microtubules, contains molecular motors, and beats with a characteristic whip-like pattern that promotes cell motility or transport of fluids and other cells across a cell surface; motile cilia are typically found in multiple copies on epithelial cells that line the lumenal ducts of various tissues and may also function as sensory organelles (Mammalian Phenotype Ontology, MP_0013206)
Link: http://www.informatics.jax.org/searches/Phat.cgi?id=MP:0013206
